hypohidrosis
Homo sapiens, Harmonizome dataset DISEASES Text-mining Gene-Disease Association Evidence Scores

Set type: disease
Association: gene-disease associations from automated text-mining of biomedical literature
Measurement: association by text-mining

Genes (44):
GLA, EDA, EDARADD, EDAR, KRT24, TAB2, COG6, STX6, NTRK1, DCD, PKP1, SPTLC1, TSN, PRSS8, CDSN, DSC2, ALDH3A2, FRS2, KRT83, RIPK4, GNLY, GBE1, AQP5, ST14, RECQL4,
COLQ, JUP, TGM1, DSP, DSG1, TRAF6, TP63, CELA1, CELA3B, HRH1, IKBKG, ELP1, CS, FLG, CA2, KRT14, CAMP, PRRC2A, TNF
